GAK
Homo sapiens, miEAA, NPInter mature

microRNAs (10):
hsa-miR-143-3p, hsa-miR-21-3p, hsa-miR-301a-3p, hsa-miR-3139, hsa-miR-34a-3p, hsa-miR-4261, hsa-miR-658, hsa-miR-744-3p, hsa-miR-759, hsa-miR-765
